Organism: Caenorhabditis elegans
Source: WormEnrichr library GO Biological Process 2018
Set type: genes annotated to a Gene Ontology biological process

Genes (13):
- T26E3.6 (DUF7107 domain-containing protein)
- elks-1 (ELKS/RAB6-interacting/CAST family member 2)
- bath-41 (BTB and MATH domain-containing protein 41)
- cdr-2 (CaDmium Responsive)
- mel-26 (Protein maternal effect lethal 26;Protein roadkill)
- cand-1 (Cullin-associated NEDD8-dissociated protein 1)
- F22B8.7 (MOSC domain-containing protein)
- mnk-1 (MAP kinase-interacting serine/threonine-protein kinase mnk-1)
- bath-42 (BTB and MATH domain-containing protein 42)
- sao-1 (GYF domain-containing protein;Suppressor of aph-1)
- ned-8 (Ubiquitin-like protein NEDD8)
- bath-44 (BTB domain-containing protein)
- bath-43

Gene set: regulation of proteolysis (GO:0030162)
